Compound: CHEMBL7393
Species: Homo sapiens
Database: DSigDB
Evidence: PubChem bioassay activity

Targets (1):
- DRD1 (dopamine receptor D1): Potency 5.1735 uM
